Organism: Homo sapiens
Source: Enrichr library Jensen COMPARTMENTS
Set type: proteins located in a subcellular compartment
Resource: http://compartments.jensenlab.org/

Genes (414):
ABL1, ACADSB, ACMSD, ADCY3, ADGRL3, AGPAT4, AHI1, AIF1L, AIG1, ALDH18A1, ALDH8A1, ANPEP, ARHGAP22, ARID3B, ATM, ATRX, B4DGG1, BARHL2, BATF3, BBOX1, BBX, BCL11A, BCORL1, BDP1, BICC1,
BIN3, BIRC5, BMI1, BTBD8, C1orf56, CACNA2D3, CAPNS1, CCDC28A, CCNA1, CCNB1, CCND1, CCND2, CCNE1, CCR10, CD34, CD4, CDC5L, CDCA7, CDK10, CDK2, CDK4, CDK6, CDKAL1, CDKN2A, CDKN2B,
CEBPA, CEBPB, CEBPE, CEP89, CHST8, CLEC4G, CLOCK, CMTR2, CNMD, COL27A1, CRACD, CREB1, CREBBP, CRLF1, CRTC1, CSF1, CSF1R, CSF2, CSF3, CSNK2A1, CTNNBIP1, CTSA, CYLD, CYP21A2, DCAF7,
DCTN1, DDX10, DEGS1, DGKG, DHRS2, DHX30, DLX6, DMRTC2, DMTF1, DNAJC2, DNMT3B, E2F2, E2F3, E2F4, EGFR, EGR1, ELF4, EN1, EP300, EPO, EPOR, ERBB2, ERG, ERVW-1, ESR1,
ESR2, ETF1, ETS1, ETS2, ETV2, ETV4, ETV6, EWSR1, EYA4, F10, FABP9, FAM131B, FAM234A, FAM53B, FAR1, FBXW5, FBXW7, FES, FGF2, FGF4, FGFR1, FGFR2, FLNC, FLT3, FN3K,
FOS, FOXA1, FOXJ1, FOXM1, FUZ, GALNT1, GATA1, GATA2, GATA3, GBX1, GBX2, GFI1, GFI1B, GFRA2, GFRA3, GGA3, GNPDA2, GON4L, GRWD1, GUSB, H2BC11, H3-3A, H3-3B, HARBI1, HAS3,
HBB, HBE1, HBG2, HBS1L, HFE, HIPK2, HMGB3, HMGXB4, HOXA9, HOXB3, HOXB6, HRAS, HS6ST3, HSA-MIR-1224-3P, HSA-MIR-141-3P, HSA-MIR-144-3P, HSA-MIR-148A-3P, HSA-MIR-148B-3P, HSA-MIR-150-5P, HSA-MIR-151A-3P, HSA-MIR-155-5P, HSA-MIR-15A-5P, HSA-MIR-190A-5P, HSA-MIR-193A-3P, HSA-MIR-193B-3P,
HSA-MIR-195-5P, HSA-MIR-200C-3P, HSA-MIR-20A-5P, HSA-MIR-222-3P, HSA-MIR-223-3P, HSA-MIR-26B-5P, HSA-MIR-29A-3P, HSA-MIR-34A-5P, HSA-MIR-34C-3P, HSA-MIR-361-5P, HSA-MIR-449C-5P, HSA-MIR-486-3P, HSA-MIR-495-3P, HSA-MIR-570-3P, IDH1, IDH2, IGF1, IGFBP5, IKZF2, IL22RA2, IL3, IL33, IL33R, IQCJ, IRF8,
ISOC1, JADE1, JUN, KCNH3, KCNH6, KCNIP3, KCTD13, KHK, KIAA1549, KIT, KITLG, KLF1, KLF6, KMT2A, KRAS, KRT16, LBX1, LCORL, LGALS4, LIN37, LIN52, LIN54, LIN9, LMO1, LMO2,
LRFN2, LYL1, M1AP, MAF, MAFB, MAML2, MAPKBP1, MAS1, MAT1A, MAT2A, MCIDAS, MECOM, MEGF10, MEIS1, MEOX2, MIMT1, MIPEP, MIR107, MIR17HG, MIR429, MIR618, MIR760, MKRN3, MMP11, MTA2,
MTSS1, MYB, MYB-AS1, MYBBP1A, MYBL1, MYBL2, MYC, MYCL, MYCN, MYSM1, MZF1, NAIF1, NASP, NEFM, NELL1, NF1, NFIB, NFYA, NFYB, NFYC, NLK, NMT1, NOTCH1, NR3C1, NRAS,
NTAN1, NTRK3, NUP214, NXF5, NXPH1, OLFM4, OR51B5, P4HTM, PAGE4, PAH, PATZ1, PAX5, PAX6, PBX2, PCBP1, PCDHGB7, PDCD4, PDE7B, PDGFB, PDHA2, PFDN4, PHC3, PIK3CA, PIM1, PKMYT1,
PKNOX1, PLAG1, PLEKHB1, PLPP6, PLXDC2, POU2F3, PRDM2, PRKCE, PSMD6, PTGDR, QKI, RADX, RAP1GDS1, RAP2A, RBL1, RBX1, REL, RERG, RFX2, RNF217-AS1, ROBO1, RORB, ROS1, RPL31, RREB1,
RUNX1, RUNX3, SAGE1, SAMD9, SAMD9L, SCNN1A, SDF2, SH2B3, SIGLEC12, SLC6A7, SLC7A2, SMARCC1, SMARCC2, SMARCE1, SMG7, SNAPC1, SNAPC2, SNAPC3, SNAPC4, SOHLH2, SOX11, SOX4, SOX6, SOX8, SPI1,
SRC, SRPX, SRSF2, SRY, ST7L, STAC3, STK17B, TAAR1, TAL1, TBP, TBX6, TCF3, TCF7, TCL1A, TCN1, TCP10L3, TEAD2, TERB1, TERC, TERF1, TERF2, TERT, TFAP2C, TFF3, TGFB1,
THRA, TMEM54, TMEM79, TMPRSS6, TMX2, TOE1, TOLLIP, TOM1, TP53, TPST2, TRAF3, TRIB2, TRNT1, TSNARE1, TYRP1, UBE2I, UGP2, UNC5D, USF1, USP39, WDR36, WDR83, WNT1, XPR1, YEATS4,
ZFHX3, ZFP36L2, ZMYND11, ZNF10, ZNF318, ZNF346, ZNF436, ZNF44, ZNF501, ZNF629, ZNF746, ZNF750, ZNF763, ZSCAN1

Set: Myb complex
